# chromatin silencing complex

Organism: Dictyostelium discoideum
Source: Gene Ontology annotations
Aspect: cellular component
Evidence codes: ISS sequence or structural similarity

Any protein complex that mediates changes in chromatin structure that result in transcriptional silencing.

Genes annotated directly (1):
- DDB_G0292960 (hypothetical protein): part of, ISS

Identifier: GO:0005677
Parent terms: is a nuclear protein-containing complex
Child terms with annotated genes: eNoSc complex (1)
